# spry1

Organism: Homo sapiens
Source: Harmonizome dataset GeneRIF Biological Term Annotations
Set type: biological term
Association: gene-biological term associations from literature-supported statements describing functions of genes
Measurement: association by literature curation

sprouty homolog 1, antagonist of FGF signaling (Drosophila).  (NCBI Entrez Gene Database, 10252)

Genes (11):
CDKN1A, CDKN1B, DCN, MIR21, NEDD4, PDCD4, SPARC, SPRY1, SPRY2, SPRY4, TSKU
